Organism: Homo sapiens
Source: miRecords validated targets

Validated targets (7):
- FADD (Fas associated via death domain): PMID 19513126
- FBXW7 (F-box and WD repeat domain containing 7): PMID 21460851
- FOXO1 (forkhead box O1): PMID 20028871
- GCA (grancalcin): PMID 19440384
- PEX7 (peroxisomal biogenesis factor 7): PMID 19440384
- PHB1 (prohibitin 1): PMID 18789835
- RUNX1 (RUNX family transcription factor 1): PMID 19114653

microRNA: hsa-miR-27a
